# positive regulation of glial cell differentiation (GO:0045687)

Organism: Drosophila melanogaster
Source: FlyEnrichr library GO Biological Process GeneRIF Predicted zscore
Set type: genes predicted for the term from their co-expression with genes already linked to it

Genes (49):
2mit AGO1 brat chif chm chn comm Crtc da dlg1 EcR elav Eph ewg Fak fs(1)h Gug jing kis Lar mahe mei-P26 Nf1 nmo pan
PDZ-GEF Pka-C1 PlexB Psi psq pum Rbfox1 rg RhoGAPp190 S S6kII Sema1a seq Set8 skd Sxl TBPH Ten-a Toll-6 toy trn wde Wnt5 zld
